# abolished protein localization to cell cortex, with protein mislocalized to cytoplasm, during vegetative growth

Organism: Schizosaccharomyces pombe
Source: PomBase single-locus phenotype annotations

A cell phenotype observed in the vegetative growth phase of the life cycle in which the localization of a protein to the cell cortex is abolished, and the protein is present in the cytoplasm instead.

Genes whose perturbation gives this phenotype (4):
- kin1 (MARK/PAR-1 kinase Kin1): kin1(D511-752) (partial_amino_acid_deletion, Not assayed or wild type, Other) PMID:29249658; kin1(1-510) (partial_amino_acid_deletion, Not assayed or wild type, Other) PMID:29249658
- rga6 (Rho-type GTPase-activating protein Rga6): rga6delta701-733 (partial_amino_acid_deletion, Overexpression, microscopy) PMID:26960792
- rho1 (Rho family GTPase Rho1): rho1-C199S (amino_acid_mutation, Overexpression, microscopy) PMID:9491802
- scd2 (Cdc42 GTPase complex scaffold subunit Scd2): scd2delta (deletion, microscopy) PMID:31719163

Further genes annotated to more specific terms (2):
apl1, apl3

Identifier: FYPO:0005501
Synonyms: abolished protein localisation to cell cortex, with protein mislocalised to cytoplasm, during vegetative growth; protein localization to cell cortex abolished, with protein mislocalized to cytoplasm, during vegetative growth; protein mislocalized from cortical regions to cytoplasm during vegetative growth
Parent terms: is a protein mislocalized to cytoplasm during vegetative growth; is a abolished protein localization to cell cortex during vegetative growth
Child terms with annotated genes: abolished protein localization to cell cortex, with protein mislocalized to vacuole, during vegetative growth (2)
